MAPRE2
Homo sapiens, miEAA, miRTarBase mature

microRNAs (23):
hsa-miR-192-3p, hsa-miR-204-5p, hsa-miR-216a-5p, hsa-miR-297, hsa-miR-3074-5p, hsa-miR-3140-3p, hsa-miR-3171, hsa-miR-370-3p, hsa-miR-377-5p, hsa-miR-3940-5p, hsa-miR-432-3p, hsa-miR-4480, hsa-miR-4501, hsa-miR-4507, hsa-miR-455-3p, hsa-miR-4670-3p, hsa-miR-4725-5p, hsa-miR-4764-5p, hsa-miR-513c-5p, hsa-miR-514b-5p, hsa-miR-567, hsa-miR-6893-3p, hsa-miR-7152-5p
